# fzd7

Organism: Homo sapiens
Source: Harmonizome dataset GeneRIF Biological Term Annotations
Set type: biological term
Association: gene-biological term associations from literature-supported statements describing functions of genes
Measurement: association by literature curation

frizzled class receptor 7. Members of the 'frizzled' gene family encode 7-transmembrane domain proteins that are receptors for Wnt signaling proteins. The FZD7 protein contains an N-terminal signal sequence, 10 cysteine residues typical of the cysteine-rich extracellular domain of Fz family members, 7 putative transmembrane domains, and an intracellular C-terminal tail with a PDZ domain-binding motif. FZD7 gene expression may downregulate APC function and enhance beta-catenin-mediated signals in poorly differentiated human esophageal carcinomas. [provided by RefSeq, Jul 2008] (NCBI Entrez Gene Database, 8324)

Genes (6):
WNT7A, FZD2, ROR2, CTNNB1, WNT3, FZD7
